Organism: Homo sapiens
Source: Harmonizome dataset HMDB Metabolites of Enzymes
Set type: metabolite
Association: protein-metabolite associations by manual literature curation
Measurement: association by literature curation

Genes (34):
- APOA1 (apolipoprotein A1)
- APOA4 (apolipoprotein A4)
- APOA5 (apolipoprotein A5)
- APOB (apolipoprotein B)
- APOC3 (apolipoprotein C3)
- APOE (apolipoprotein E)
- CD36 (CD36 molecule (CD36 blood group))
- CEL (carboxyl ester lipase)
- CES1 (carboxylesterase 1)
- CETP (cholesteryl ester transfer protein)
- CPT1A (carnitine palmitoyltransferase 1A)
- CPT1B (carnitine palmitoyltransferase 1B)
- CPT2 (carnitine palmitoyltransferase 2)
- DGAT1 (diacylglycerol O-acyltransferase 1)
- DGAT2 (diacylglycerol O-acyltransferase 2)
- LIPA (lipase A, lysosomal acid type)
- LIPC (lipase C, hepatic type)
- LIPE (lipase E, hormone sensitive type)
- LIPF (lipase F, gastric type)
- LIPG (lipase G, endothelial type)
- LPL (lipoprotein lipase)
- MGLL (monoglyceride lipase)
- MOGAT1 (monoacylglycerol O-acyltransferase 1)
- MOGAT2 (monoacylglycerol O-acyltransferase 2)
- MOGAT3 (monoacylglycerol O-acyltransferase 3)
- MTTP (microsomal triglyceride transfer protein)
- P4HB (prolyl 4-hydroxylase subunit beta)
- PLB1 (phospholipase B1)
- PNLIP (pancreatic lipase)
- PNLIPRP1 (pancreatic lipase related protein 1)
- PNLIPRP2 (pancreatic lipase related protein 2 (gene/pseudogene))
- PNPLA3 (patatin like domain 3, 1-acylglycerol-3-phosphate O-acyltransferase)
- PNPLA4 (patatin like domain 4, phospholipase and triacylglycerol lipase)
- SLC27A1 (solute carrier family 27 member 1)

Set: TG(14:0/20:2n6/16:1(9Z))
Link: http://www.hmdb.ca/metabolites/HMDB42579
